regulation of mRNA splicing, via spliceosome
Dictyostelium discoideum, Gene Ontology annotations

Any process that modulates the frequency, rate or extent of mRNA splicing via a spliceosomal mechanism.

Identifier: GO:0048024
Synonyms: regulation of nuclear mRNA splicing, via spliceosome
Parent terms: is a regulation of RNA splicing; is a regulation of mRNA processing
Regulates: regulates mRNA splicing, via spliceosome
Child terms with annotated genes: regulation of alternative mRNA splicing, via spliceosome (2)
Aspect: biological process
Evidence codes: IBA biological aspect of ancestor

Genes annotated directly (2):
- DDB_G0270128 (hypothetical protein): involved in, IBA
- srrm1 (serine/arginine repetitive matrix-like protein): involved in, IBA

Further genes annotated to more specific terms (2):
- DDB_G0292766 (hypothetical protein)
- DDB_G0293924 (hypothetical protein)
